Organism: Sus scrofa
Source: Gene Ontology annotations
Aspect: biological process
Evidence codes: IEA electronic annotation; ISS sequence or structural similarity

Genes annotated directly (1):
- C3 (complement C3): involved in, IEA; ISS

Genes annotated directly: involved in, IEA (4):
- SMIM43 (small integral membrane protein 43)
- CLIP3 (CAP-Gly domain containing linker protein 3)
- ZDHHC7 (zinc finger DHHC-type palmitoyltransferase 7)
- PTPRM (protein tyrosine phosphatase receptor type M)

Further genes annotated to more specific terms (14):
- POU4F2 (POU class 4 homeobox 2)
- C1QTNF12 (C1q and TNF related 12)
- PTPN11 (protein tyrosine phosphatase non-receptor type 11)
- PRKCI (protein kinase C iota)
- IRS1 (insulin receptor substrate 1)
- FGF19 (fibroblast growth factor 19)
- INS (insulin)
- IRS2 (insulin receptor substrate 2)
- PTH (parathyroid hormone)
- IGF1 (insulin like growth factor 1)
- CAPN10 (calpain 10)
- NFE2L2 (NFE2 like bZIP transcription factor 2)
- RLN2 (relaxin 2)
- ERFE (erythroferrone)

GO term: positive regulation of D-glucose transmembrane transport
Any process that increases the frequency, rate or extent of glucose transport across a membrane. Glucose transport is the directed movement of the hexose monosaccharide glucose into, out of or within a cell, or between cells, by means of some agent such as a transporter or pore.
Identifier: GO:0010828
Synonyms: positive regulation of glucose transmembrane transport
Parent terms: is a regulation of D-glucose transmembrane transport; is a positive regulation of transmembrane transport
Regulates: positively regulates D-glucose transmembrane transport
Child terms with annotated genes: positive regulation of D-glucose import across plasma membrane (14)
